replication fork
Rattus norvegicus, Gene Ontology annotations

The Y-shaped region of a replicating DNA molecule, resulting from the separation of the DNA strands and in which the synthesis of new strands takes place. Also includes associated protein complexes.

Identifier: GO:0005657
Parent terms: is a cellular anatomical structure; part of chromosome
Child terms with annotated genes: DNA replication factor C complex (5); replisome (24); nuclear replication fork (45)
Aspect: cellular component
Evidence codes: IBA biological aspect of ancestor; IEA electronic annotation; ISO sequence orthology; ISS sequence or structural similarity

Genes annotated directly (14):
- Rad51c (RAD51 paralog C): is active in, IBA | located in, IEA; ISO
- Pcna (proliferating cell nuclear antigen): located in, IEA; ISO
- Bcl6 (BCL6, transcription repressor): colocalizes with, IEA | located in, ISO
- Radx (RPA1 related single stranded DNA binding protein, X-linked): is active in, IBA | located in, ISS; ISO
- Xrcc2 (X-ray repair cross complementing 2): is active in, IBA | located in, IEA; ISO
- Polh (DNA polymerase eta): is active in, IBA
- Mre11 (MRE11 double strand break repair nuclease): located in, ISS; ISO
- Rtf2 (replication termination factor 2): located in, ISS; ISO
- Mus81 (MUS81 structure-specific endonuclease subunit): is active in, IEA; ISO
- Donson (DNA replication fork stabilization factor DONSON): located in, IEA; ISO
- Dmap1 (DNA methyltransferase 1-associated protein 1): located in, IEA; ISO
- Xrcc3 (X-ray repair cross complementing 3): is active in, IBA | located in, IEA; ISO
- Uhrf1 (ubiquitin-like with PHD and ring finger domains 1): located in, ISS; ISO
- Hmces (5-hydroxymethylcytosine binding, ES cell specific): is active in, ISS; IBA; IEA; ISO

Genes annotated directly: located in, ISO (34):
- Dnmt1 (DNA methyltransferase 1)
- H2ac1 (H2A clustered histone 1)
- Rad51b (RAD51 paralog B)
- H2aj (H2A.J histone)
- Rad18 (RAD18 E3 ubiquitin protein ligase)
- Nbn (nibrin)
- H2ac10 (H2A clustered histone 10)
- Rad51d (RAD51 paralog D)
- H2ac18 (H2A clustered histone 18)
- Tp53 (tumor protein p53)
- Blm (BLM RecQ like helicase)
- LOC100910554 (histone H2A type 1-like)
- H2ac23 (H2A clustered histone 23)
- H2ac20 (H2A clustered histone 20)
- H2ac25 (H2A clustered histone 25)
- Hist1h2ac (histone cluster 1 H2A family member C)
- H2ax (H2A.X variant histone)
- H2ac21 (H2A clustered histone 21)
- Ube2b (ubiquitin-conjugating enzyme E2B)
- Chek1 (checkpoint kinase 1)
- Hist1h2al1 (histone cluster 1 H2A family like 1)
- Wrn (WRN RecQ like helicase)
- Hist1h2an (histone cluster 1, H2an)
- H2ac12 (H2A clustered histone 12)
- Hdac2 (histone deacetylase 2)
- Tex264 (testis expressed 264, ER-phagy receptor)
- Hist1h2af (histone cluster 1 H2A family member F)
- Primpol (primase and DNA directed polymerase)
- Hist1h2ai (histone cluster 1, H2ai)
- Hist1h2ah (histone cluster 1 H2A family member H)
- H2ac4 (H2A clustered histone 4)
- hist1h2ail2 (histone cluster 1, H2ai-like2)
- Tp53bp1 (tumor protein p53 binding protein 1)
- Hist2h2aa2 (histone cluster 2 H2A family member A2)

Genes annotated directly: is active in, ISO (5):
Recql5, Tyms, Shmt1, Brip1, Dhfr

Further genes annotated to more specific terms (46):
Baz1b, Bcas2, Carm1, Cdc5l, Eme2, Ercc5, Etaa1, Helb, Hltf, LOC134479640, LOC134486336, Mcm10, Mms22l, Parp1, Plrg1, Pola1, Pola2, Pold1, Pold2, Pold3, Pold4, Prim1, Prim2, Prpf19, Rev1,
Rfc1, Rfc2, Rfc3, Rfc4, Rfc5, Rpa1, Rpa2, Rpa3, Rpa3l1, Smarca5, Smarcad1, Smarcal1, Timeless, Tipin, Tonsl, Trex1, Twnk, Wdhd1, Xpa, Zmiz2, Zranb3
